# benzyl isothiocyanate

Organism: Homo sapiens
Source: DSigDB
Evidence: PubChem bioassay activity

Targets (6):
- ALDH1A1 (aldehyde dehydrogenase 1 family member A1): Potency 2.8184 uM
- CYP3A4 (cytochrome P450 family 3 subfamily A member 4): Potency 25.1189 uM
- HSPB1 (heat shock protein family B (small) member 1): Ratio Potency (uM) 29.4745 uM
- NFE2L2 (NFE2 like bZIP transcription factor 2): Potency 24.5842 uM
- PPARG (peroxisome proliferator activated receptor gamma)
- VDR (vitamin D receptor): Potency 39.8107 uM
